Organism: Rattus norvegicus
Source: Gene Ontology annotations
Aspect: biological process
Evidence codes: IDA direct assay; IEA electronic annotation; IMP mutant phenotype; ISO sequence orthology

Genes annotated directly (4):
- Flot2 (flotillin 2): involved in, ISO
- Kif1a (kinesin family member 1A): involved in, IDA (occurs in glutamatergic synapse; occurs in hippocampal formation) PMID:30021165; IMP (occurs in glutamatergic synapse; occurs in hippocampal formation) PMID:30021165
- Kif3a (kinesin family member 3a): involved in, ISO
- Rab17 (RAB17, member RAS oncogene family): involved in, IEA; ISO

Further genes annotated to more specific terms (9):
- Kif17 (kinesin family member 17)
- Kif3b (kinesin family member 3B)
- Kif5a (kinesin family member 5A)
- Kif5b (kinesin family member 5B)
- Kif5c (kinesin family member 5C)
- Kifap3 (kinesin-associated protein 3)
- Kifc2 (kinesin family member C2)
- Septin9 (septin 9)
- Stau2 (staufen double-stranded RNA binding protein 2)

GO term: anterograde dendritic transport
The directed movement of organelles or molecules along microtubules from the cell body toward the postsynapse in dendrites.
Identifier: GO:0098937
Parent terms: is a dendritic transport
Child terms with annotated genes: anterograde dendritic transport of messenger ribonucleoprotein complex (2); anterograde dendritic transport of neurotransmitter receptor complex (8)
